microRNA set: calcium-activated potassium channel activity (GO:0015269)
Species: Mus musculus
Database: miEAA, GO Annotations indirect mature

microRNAs (7):
- mmu-miR-758-3p
- mmu-miR-362-5p
- mmu-miR-133a-3p
- mmu-miR-541-5p
- mmu-miR-374c-5p
- mmu-miR-129-5p
- mmu-miR-335-3p
